m-AAA complex
Xenopus tropicalis, Gene Ontology annotations

Protease complex of the mitochondrial inner membrane that is involved in mitochondrial protein turnover and in processing of proteins imported into mitochondria.

Identifier: GO:0005745
Parent terms: is a inner mitochondrial membrane protein complex; is a peptidase complex
Aspect: cellular component
Evidence codes: IBA biological aspect of ancestor; IEA electronic annotation

Genes annotated directly (3):
- afg3l1 (AFG3-like AAA ATPase 1): part of, IEA
- afg3l2 (AFG3-like AAA ATPase 2): part of, IEA; IBA
- spg7 (spastic paraplegia 7 (pure and complicated autosomal recessive)): part of, IBA
